# membrane bending

Organism: Canis lupus familiaris
Source: Gene Ontology annotations
Aspect: biological process
Evidence codes: IBA biological aspect of ancestor

A membrane organization process resulting in the bending of a membrane.

Genes annotated directly (1):
- ICA1L (islet cell autoantigen 1 like): involved in, IBA

Identifier: GO:0097753
Parent terms: is a membrane organization
